Pathway: Notch signaling pathway
Species: Mus musculus
Database: Rat Genome Database Pathway Ontology annotations
Description: The Notch signaling pathway regulates processes involved in early embryonic development. It plays an important role in cell fate determination. Target genes of Notch have been implicated in angiogenesis, somitogenesis and gliogenesis. Deregulation of the Notch signaling pathway underlies a broad spectrum of diseases and clinical conditions.
Identifier: PW:0000204
Parent terms: is a cell-cell signaling pathway; is a signaling pathway pertinent to development; is a glycoprotein signaling pathway
Child terms with annotated genes: altered Notch signaling pathway (7)
Evidence codes: IEA electronic annotation; IMP mutant phenotype; ISO sequence orthology; ISS sequence or structural similarity; TAS traceable author statement

Genes annotated directly (33):
- Jag2 (jagged 2): IEA from KEGG; ISO from PID; ISO PMID:17761886
- Notch1 (notch 1): IEA from KEGG; ISO from PID; ISO PMID:15057910; 3 more
- Maml3 (mastermind like transcriptional coactivator 3): IEA from KEGG; ISO PMID:17761886
- Notch3 (notch 3): IMP PMID:11971902; IEA from KEGG; ISO from PID; 2 more
- Rbpj (recombination signal binding protein for immunoglobulin kappa J region): IEA from KEGG; ISO PMID:15247148; ISO PMID:17761886
- Hes5 (hes family bHLH transcription factor 5): TAS PMID:17586813; IEA from KEGG
- Rfng (RFNG O-fucosylpeptide 3-beta-N-acetylglucosaminyltransferase): IEA from KEGG; ISO PMID:17761886
- Psen2 (presenilin 2): IEA from KEGG; ISO PMID:17761886
- Psen1 (presenilin 1): IEA from KEGG; ISO from PID; ISO PMID:17761886
- Heyl (hairy/enhancer-of-split related with YRPW motif-like): TAS PMID:17586813
- Notch2 (notch 2): IEA from KEGG; ISO from PID; ISO PMID:17761886
- Psenen (presenilin enhancer gamma secretase subunit): IEA from KEGG; ISO from PID; ISO PMID:17761886
- Maml2 (mastermind like transcriptional coactivator 2): IEA from KEGG; ISO from PID; ISO PMID:17761886
- Prnp (prion protein): ISO PMID:39147880
- Adam10 (a disintegrin and metallopeptidase domain 10): IMP PMID:12354787; ISO from PID; ISO PMID:17761886
- Dll1 (delta like canonical Notch ligand 1): IEA from KEGG; ISO from PID; ISO PMID:17761886
- Hey2 (hairy/enhancer-of-split related with YRPW motif 2): TAS PMID:17586813; ISO PMID:11741889
- Neurl2 (neuralized E3 ubiquitin protein ligase 2): ISO PMID:14986688
- Hes7 (hes family bHLH transcription factor 7): TAS PMID:17586813
- Dll4 (delta like canonical Notch ligand 4): IEA from KEGG; ISO from PID; ISO PMID:17761886
- Hey1 (hairy/enhancer-of-split related with YRPW motif 1): TAS PMID:17586813
- Maml1 (mastermind like transcriptional coactivator 1): IEA from KEGG; ISO from PID; ISO PMID:17761886
- Aph1b (aph1 homolog B, gamma secretase subunit): IEA from KEGG; ISO from PID; ISO PMID:17761886
- Ncstn (nicastrin): IEA from KEGG; ISO from PID; ISO PMID:17761886
- Aph1a (aph1 homolog A, gamma secretase subunit): IEA from KEGG; ISO from PID; ISO PMID:17761886
- Hes1 (hes family bHLH transcription factor 1): TAS PMID:17586813; IEA from KEGG
- Mfng (MFNG O-fucosylpeptide 3-beta-N-acetylglucosaminyltransferase): IEA from KEGG; ISO PMID:17761886
- Notch4 (notch 4): IEA from KEGG; ISO from PID; ISO PMID:17761886
- Pofut1 (protein O-fucosyltransferase 1): ISO PMID:17761886
- Lfng (LFNG O-fucosylpeptide 3-beta-N-acetylglucosaminyltransferase): IEA from KEGG; ISO PMID:12167404; ISO PMID:17761886
- Jag1 (jagged 1): IEA from KEGG; ISO from PID; ISO PMID:15057910; 1 more
- Adam17 (a disintegrin and metallopeptidase domain 17): IEA from KEGG; ISO PMID:17761886
- Dll3 (delta like canonical Notch ligand 3): IEA from KEGG; ISO from PID; ISO PMID:17761886

Genes annotated directly: IEA from KEGG (17):
Aph1c, Cirsr, Crebbp, Ctbp2, Dtx2, Dtx3, Dtx3l, Dtx4, Dvl1, Dvl2, Dvl3, Hdac2, Kat2a, Kat2b, Numbl, Rbpjl, Snw1

Genes annotated directly: IEA from KEGG; ISO from PID (7):
Dtx1, Ep300, Ncor2, Hdac1, Numb, Ctbp1, Ptcra

Genes annotated directly: ISO from PID (34):
- Adam12 (ADAM metallopeptidase domain 12)
- Cbl (Cbl proto-oncogene)
- Ccnd1 (cyclin D1)
- Cdkn1a (cyclin dependent kinase inhibitor 1A)
- Cntn1 (contactin 1)
- Cntn6 (contactin 6)
- Cul1 (cullin 1)
- Dlk1 (delta like non-canonical Notch ligand 1)
- Dner (delta/notch-like EGF repeat containing)
- Dnm1 (dynamin 1)
- Eno1 (enolase 1, alpha non-neuron)
- Eps15 (EGFR pathway substrate 15)
- Fbxw7 (F-box and WD-40 domain protein 7)
- Furin (furin, paired basic amino acid cleaving enzyme)
- Gata3 (GATA binding protein 3)
- Il4 (interleukin 4)
- Itch (itchy, E3 ubiquitin protein ligase)
- Kdm1a (lysine (K)-specific demethylase 1A)
- Lnx1 (ligand of numb-protein X 1)
- Mark2 (MAP/microtubule affinity regulating kinase 2)
- Mfap2 (microfibrillar-associated protein 2)
- Mfap5 (microfibrillar associated protein 5)
- Mib1 (MIB E3 ubiquitin protein ligase 1)
- Myc (Myc proto-oncogene, bHLH transcription factor)
- Mycbp (MYC binding protein)
- Ncor1 (nuclear receptor co-repressor 1)
- Neurl1a (neuralized E3 ubiquitin protein ligase 1A)
- Rab11a (RAB11A, member RAS oncogene family)
- Rbbp8 (retinoblastoma binding protein 8, endonuclease)
- Skp1 (S-phase kinase-associated protein 1)
- Skp2 (S-phase kinase-associated protein 2)
- Spen (spen family transcription repressor)
- Sspo (SCO-spondin)
- Yy1 (YY1 transcription factor)
